DisGeNET Gene-Disease Associations
Organism: Homo sapiens
Source: Harmonizome
Gene-disease associations sourced from curated repositories, GWAS catalogues, animal models and the scientific literature

PEX26, TUBA8 (Polymicrogyria With Optic Nerve Hypoplasia)
SIL1 (Corticostriatal-Spinal Degeneration)
FGD1, VSX2 (Full Supernumerary Rib)
ACVRL1, ENG, PTPN14, SMAD4 (Pulmonary Arteriovenous Malformation)
MT-CO1 (Cytochrome C Oxidase I Deficiency)
KIT, KRT20, MS4A1 (Chromosome 12, Trisomy 12Q)
ABCB6 (Familial Pseudohyperkalemia)
FLT4, PKD2L1 (Sexual Deviance)
ATP7B (Atypical Or Prolonged Hepatitis)
AR, ATP6V1B2, KCNH1 (Abnormal External Genitalia)
C1orf52, LRRC4 (Brodie'S Abscess)
BCL10 (Atypical Lymphoproliferative Disorder)
DHCR24, FLOT1, HMGCR, LDLR, LSS, TNF (Coxiella Burnetii Infection)
F8 (Allograft Thrombosis)
GH1, HHEX, PROX1 (Carbohydrate Intolerance)
CD46 (Streptococcal Necrotizing Fasciitis)
CAPN5 (Posterior Retinal Neovascularization)
HGD, LRP4, NLRP3, SLC9A6, SOST, SPR (Congenital Anomaly Of Nose)
CD68, NSDHL (Verruciform Xanthoma Of Skin)
ATRX (Triple Gene Defect Alpha Thalassemia)
CPO, GRHL3, IRF6, TFAP2A (Congenital Lip Pits)
CRTC1, HMGA2, MAML2, PLAG1 (Pleomorphic Adenoma Of Lacrimal Gland)
FGFR3 (Familial Acanthosis Nigricans)
ADO (Aorta To Right Ventricle Tunnel)
MMP2 (Interphalangeal Joint Contracture Of Finger; Chronic loss of joint motion in an interphalangeal joint of a finger due to structural changes in non-bony tissue. (Human Phenotype Ontology, HP_0001220))
TNF (Liver Sarcoidosis)
AQP7, GCG, MMP9, SERPINF1 (Pancreatic Steatosis)
CCND1, MYC (Blastoid Variant Mantle Cell Lymphoma)
IL17A, MERTK, TNF (Aseptic Peritonitis)
BAP1 (Class 2 Uveal Melanoma)
